Transcription factor: HSFY1 (heat shock transcription factor Y-linked 1)
Species: Homo sapiens
Database: ChEA3 tissue library, fibroblast
Content: genes co-expressed with the factor in samples of this tissue

Co-expressed genes (300):
HMGB1P20, ZNF602P, TMEM156, RP11-90H3.2, LILRA4, RP11-330M2.4, HMGB1P5, RP11-172F4.2, RP11-124L9.2, CHTOP, FOXP3, RP11-700P18.2, RP11-364B6.2, HMGB1P11, RP11-552F3.12, GPATCH4, RFXAP, HSP90AB2P, CBX3P9, ROS1, CKS1BP3, RPS19P3, RP11-425L10.1, AC104306.1, GSTM5,
ZNF44, FBXO40, WBP11P1, RP11-65E22.2, TMEM236, CIAO3, TTF2, CTB-47B11.1, PPIAP29, SUSD1, AP005901.1, RPL5P22, PTMA, CLCN2, TBC1D3I, BAIAP3, SKINT1L, HMGN2P46, GPS2, RPL5P29, PROM2, SNX31, RPL7P11, IGHVII-44-3, RP11-365H23.1,
PNLIPRP1, EEF1DP5, DFFB, CTC-559E9.6, RP11-643G16.4, ZNF589, ANAPC1P1, HOXA3, LRTM2, TTC17, H2BP6, PI4KAP2, HNRNPA3P6, YBX1P1, MORN3, AC136289.1, SLX9P1, ENPP3, UBOX5, RP11-574M7.2, RPL5P5, SINHCAFP2, AFG3L1P, NPM1P27, RBM34,
RAB13, RP4-800G7.2, SPATA31C1, CLDN18, AKR1D1, CASP14, HSPA8P18, TMT1A, MYL6B, RPS4XP5, RCSD1, RHOXF2, MARCHF2, CCT5P1, ITK, SLC35E3, CENPW, IFT22, RPS7P11, AL049794.1, SEPTIN7P2, SLC24A5, GRAMD1B, RP11-804M7.1, FAM86JP,
ZNF273, LY75, CEP112, HNRNPA1L3, NUCLEOLINP2, SETDB2, ATF4P3, ANKRD19P, VDAC1P5, RPA2P3, KIAA2012, RPSAP9, ZNF726, G2E3, FGD2, HSPA8P9, GABPB2, SCTR, SUB1P2, MPPED2, CBX1P4, NIFKP1, MRPS11P1, RPL23P2, PIK3CD,
SLC25A45, HNRNPH3P1, WDR13, YLPM1, TOMM40, SNX15, CTD-2026D20.3, CCR6, UQCRHL, GGA1, RP11-477J21.2, RASGRP3, MBD6, H3P44, RP11-444E17.6, FAR2P3, PSMC5, CTD-2158P22.4, EMC3-AS1, CPLX3, RP11-671E7.1, EEF1A1P13, PSMC1P10, PHB1P7, TTL,
ANKS4B, AC109815.2, ZNF649, SLC4A1, RP11-753B7.2, GSPT1, SKA2P1, MTND4P35, FAM220A, CBX3P5, CBX3P1, RPS6P25, RPP21, VDAC1P8, RAET1E, CFL1P3, RP1-49C23.1, LSM7, IBA57, RP11-300D11.3, VENTXP4, ARHGAP44, CTD-2554C21.2, RP11-7D5.2, DLX3,
TCEAL6, CHMP4BP1, ZNF493, RPL23AP2, RP11-468E2.6, PBX2P1, TP53AIP1, CFAP251, FEM1A, AC073065.3, SLC52A1, MFAP1P1, PI4KAP1, TMC2, UBAP1L, PPIAP26, ISLR2, CTD-2200P10.1, NRF1, PLPP2, SPRYD4, EIF4A1P5, CAP1P2, RP11-516A11.1, RRAD,
HYKK, IDO2, PAICSP2, SEC61A2, TBXA2R, HSP90AA2P, RP5-859M6.1, MED30, FER1L4, SLC37A2, BNIP3P28, PKMP5, RP11-603J24.9, AHCYP7, ATF6, CSF2RA, ASRGL1, SEPTIN7P7, CCDC27, RBPJL, EEF1A1P42, DNAH3, RPSAP76, CHRNB1, B4GALT2,
EIF4A2P4, RNF121, RBBP4P4, RPS2P35, LAPTM4BP2, MRPS31P2, HNRNPA1P47, SIDT2, NCLN, RP11-144L1.8, FAM197Y7, FAM197Y3, PDCD7, RP11-112J1.3, AC083873.4, RP11-395L14.17, CCDC9, NOP56P3, ARSA, RPL13P, KMT5AP1, RP11-288H12.3, H2BC13, NUDT9, FBXW12,
NFATC3, KRI1, RPL7P21, RP3-347M6.2, SLC25A6P2, CIBAR1P2, VDAC1P3, AC073109.2, CHMP4C, RPL19P20, RPL21P108, DDT, HNRNPA3P14, RP11-175P19.2, RAB4B, GAPDHP72, RP11-392O18.2, RPS4XP2, AC002069.5, XRCC6P4, ZSCAN5A, WDR97, CTSLP2, ANKRD7, RP11-325P15.2,
UBR7, RP11-430L17.1, TXNDC11, ERHP1, YBX3P1, TMEM53, AC092106.2, ASB16, BP-21201H5.1, RP11-32B5.1, AC005229.7, CTD-3088G3.8, AP000275.65, RP11-153M3.1, RP11-335F8.2, AC138645.2, AACS, ZNF969P, ZNF788P, THRAP3P1, ZMYND10, RP11-568G20.2, ZMAT2, GPR65, TRPV3
